GO term: bile acid metabolic process
Species: Mus musculus
Database: Gene Ontology annotations
Description: The chemical reactions and pathways involving bile acids, a group of steroid carboxylic acids occurring in bile, where they are present as the sodium salts of their amides with glycine or taurine.
Identifier: GO:0008206
Synonyms: bile acid metabolism
Parent terms: is a steroid metabolic process; is a monocarboxylic acid metabolic process
Child terms with annotated genes: bile acid conjugation (1); bile acid biosynthetic process (17); bile acid catabolic process (1)
Aspect: biological process
Evidence codes: IBA biological aspect of ancestor; IDA direct assay; IEA electronic annotation; IGI genetic interaction; IMP mutant phenotype; ISO sequence orthology; ISS sequence or structural similarity; TAS traceable author statement

Genes annotated directly (25):
- Slc27a5 (solute carrier family 27 (fatty acid transporter), member 5): acts upstream of or within, IMP PMID:16618417 | involved in, IBA; ISO; IEA
- Fabp6 (fatty acid binding protein 6): acts upstream of or within, TAS PMID:12917447 | involved in, IEA
- Npc1 (NPC intracellular cholesterol transporter 1): involved in, ISS
- Abcc2 (ATP-binding cassette, sub-family C member 2): acts upstream of or within, IDA PMID:15984932
- Slco1a6 (solute carrier organic anion transporter family, member 1a6): acts upstream of or within, IMP PMID:20644253
- Lep (leptin): acts upstream of or within, IDA PMID:12114517
- Acaa1a (acetyl-Coenzyme A acyltransferase 1A): involved in, ISS; ISO
- Slc27a2 (solute carrier family 27 (fatty acid transporter), member 2): involved in, IBA
- Baat (bile acid-Coenzyme A: amino acid N-acyltransferase): acts upstream of or within, IDA PMID:9215542 | involved in, IBA
- Acnat2 (acyl-coenzyme A amino acid N-acyltransferase 2): involved in, IBA
- Amacr (alpha-methylacyl-CoA racemase): involved in, IBA; ISO; IEA
- Ugt2a3 (UDP glucuronosyltransferase 2 family, polypeptide A3): involved in, ISS; ISO
- Arv1 (ARV1 homolog, fatty acid homeostasis modulator): acts upstream of or within, IMP PMID:20663892; IMP (occurs in intestine) PMID:29491146
- Scp2 (sterol carrier protein 2, liver): acts upstream of or within, IGI with Fabp1 (occurs in liver) PMID:25277800; IMP (occurs in liver) PMID:25277800; IMP (occurs in bile) PMID:26541319 | involved in, ISS; ISO; IEA
- Nr1h4 (nuclear receptor subfamily 1, group H, member 4): acts upstream of or within, IMP PMID:12917447 | involved in, ISO; IEA
- Slco1a1 (solute carrier organic anion transporter family, member 1a1): acts upstream of or within, IDA PMID:15984932
- Acnat1 (acyl-coenzyme A amino acid N-acyltransferase 1): involved in, IBA
- Nr5a2 (nuclear receptor subfamily 5, group A, member 2): acts upstream of, IMP PMID:14766742; IDA PMID:21614002; ISO | acts upstream of or within, IMP PMID:15014077
- Atp8b1 (ATPase, class I, type 8B, member 1): acts upstream of or within, IMP PMID:14976163
- Cyp27a1 (cytochrome P450, family 27, subfamily a, polypeptide 1): acts upstream of or within, IDA PMID:15984932
- Fabp1 (fatty acid binding protein 1, liver): acts upstream of or within, IMP PMID:15984932; IMP (occurs in liver) PMID:15984932; IMP (occurs in gallbladder) PMID:15984932; IMP (occurs in bile) PMID:16123197; 4 more | involved in, IEA
- Abcb11 (ATP-binding cassette, sub-family B member 11): involved in, ISS; ISO; IEA
- Cyp7a1 (cytochrome P450, family 7, subfamily a, polypeptide 1): acts upstream of or within, IDA PMID:15984932 | involved in, IEA
- Nr1h3 (nuclear receptor subfamily 1, group H, member 3): acts upstream of or within, IDA PMID:15984932
- Ugt2a1 (UDP glucuronosyltransferase 2 family, polypeptide A1): involved in, IEA; ISO

Genes annotated directly: involved in, ISO (11):
Acaa1b Gba2 Sult2a1 Sult2a2 Sult2a3 Sult2a4 Sult2a5 Sult2a6 Sult2a7 Sult2a8 Ugt2a2

Shown not to apply (1):
- Gba2 : involved in, IMP PMID:17080196

Further genes annotated to more specific terms (11):
- Hnf1a (HNF1 homeobox A)
- Cyp7b1 (cytochrome P450, family 7, subfamily b, polypeptide 1)
- Acox2 (acyl-Coenzyme A oxidase 2, branched chain)
- Hsd17b10 (hydroxysteroid (17-beta) dehydrogenase 10)
- Errfi1 (ERBB receptor feedback inhibitor 1)
- Abcd3 (ATP-binding cassette, sub-family D member 3)
- Pex2 (peroxisomal biogenesis factor 2)
- Star (steroidogenic acute regulatory protein)
- Cyp8b1 (cytochrome P450, family 8, subfamily b, polypeptide 1)
- Cyp39a1 (cytochrome P450, family 39, subfamily a, polypeptide 1)
- Akr1d1 (aldo-keto reductase family 1, member D1)
